Organism: Mus musculus (genes given as human orthologs)
Source: Harmonizome dataset MPO Gene-Phenotype Associations
Set type: phenotype
Association: gene-phenotype associations from phenotyping studies of knockout mice
Measurement: association by various assays depending on phenotype

Genes (23):
CCR7 E2F1 TFCP2L1 TRAF3IP2 MMP14 SEC23B PRDM16 SHH GNPTAB CFTR TWSG1 RET PITX1 RRM2B FAS FGFR2 SATB2 PAX6 EDNRA SIX1 EDN1 EGFR FGF10

Set: abnormal submandibular gland morphology
any structural anomaly of either of the large major salivary glands situated beneath the mandible (Mammalian Phenotype Ontology, MP_0003793)
Link: http://www.informatics.jax.org/searches/Phat.cgi?id=MP:0003793
